hypogonadotropic hypogonadism 19 with or without anosmia
Xenopus laevis, Alliance of Genome Resources disease annotations

A hypogonadotropic hypogonadism that has material basis in heterozygous mutation in the DUSP6 gene on chromosome 12q22, sometimes in association with mutations in other genes.

Identifier: DOID:0090090
Synonyms: DUSP6-related condition; HH19
Parent terms: is a autosomal dominant disease; is a hypogonadotropic hypogonadism; is a Olfaction Disorders
Evidence codes: IEA electronic annotation

Associated genes (2):
- dusp6.L (dual specificity phosphatase 6 L homeolog): implicated via orthology, IEA based on DUSP6 (Hsa)
- dusp6.S (dual specificity phosphatase 6 S homeolog): implicated via orthology, IEA based on DUSP6 (Hsa)
